Organism: Mus musculus
Source: miEAA, RNALocate mature

microRNAs (117):
mmu-miR-23b-3p mmu-miR-30d-5p mmu-miR-3102-5p mmu-miR-200c-3p mmu-miR-682 mmu-miR-378a-3p mmu-miR-365-3p mmu-miR-149-3p mmu-miR-187-3p mmu-miR-1894-3p mmu-miR-149-5p mmu-miR-29c-3p mmu-miR-3072-5p mmu-let-7c-5p mmu-let-7f-5p mmu-miR-339-5p mmu-miR-30a-5p mmu-miR-27b-3p mmu-miR-3085-3p mmu-miR-296-5p mmu-miR-434-5p mmu-miR-21a-5p mmu-miR-202-5p mmu-miR-2861 mmu-miR-15a-5p
mmu-miR-574-5p mmu-miR-122-5p mmu-let-7b-5p mmu-miR-29b-3p mmu-miR-712-5p mmu-miR-181d-5p mmu-miR-721 mmu-miR-133a-5p mmu-miR-466h-3p mmu-let-7a-5p mmu-miR-29a-3p mmu-miR-302a-3p mmu-miR-1934-3p mmu-miR-1224-5p mmu-miR-155-5p mmu-miR-703 mmu-miR-188-5p mmu-miR-30e-5p mmu-miR-762 mmu-miR-134-5p mmu-miR-497a-3p mmu-miR-292a-3p mmu-miR-150-5p mmu-miR-1895 mmu-miR-223-3p
mmu-miR-709 mmu-miR-483-5p mmu-miR-1a-3p mmu-miR-130a-3p mmu-miR-202-3p mmu-miR-351-5p mmu-miR-211-3p mmu-miR-3098-5p mmu-miR-125b-5p mmu-miR-1187 mmu-miR-690 mmu-miR-466i-5p mmu-miR-181b-5p mmu-miR-760-3p mmu-miR-494-3p mmu-miR-24-3p mmu-miR-3102-5p.2-5p mmu-miR-144-3p mmu-miR-27a-3p mmu-miR-30c-1-3p mmu-miR-711 mmu-miR-761 mmu-miR-370-3p mmu-miR-3082-5p mmu-miR-146a-5p
mmu-miR-2137 mmu-miR-451a mmu-miR-532-3p mmu-miR-652-5p mmu-miR-1982-5p mmu-miR-3095-3p mmu-miR-705 mmu-miR-344-3p mmu-miR-1904 mmu-miR-26a-5p mmu-miR-486b-3p mmu-miR-133b-3p mmu-miR-296-3p mmu-miR-743a-3p mmu-miR-133a-3p mmu-miR-10a-5p mmu-miR-139-3p mmu-miR-741-3p mmu-miR-214-3p mmu-miR-23a-3p mmu-miR-497a-5p mmu-miR-3092-3p mmu-miR-3081-5p mmu-miR-361-5p mmu-miR-432
mmu-miR-671-5p mmu-miR-680 mmu-miR-224-5p mmu-miR-142a-5p mmu-miR-3470a mmu-miR-135a-1-3p mmu-miR-706 mmu-miR-22-3p mmu-miR-142a-3p mmu-miR-1897-5p mmu-miR-877-3p mmu-miR-696 mmu-miR-193b-3p mmu-miR-125a-3p mmu-miR-744-5p mmu-miR-763 mmu-miR-99a-5p

microRNA set: Mitochondrion
